Organism: Homo sapiens
Source: Probes & Drugs

Targets (11):
- ADCY1 (adenylate cyclase 1): inhibitor
- ADRA1A (adrenoceptor alpha 1A): biochemical pActivity 4.62
- ADRA2C (adrenoceptor alpha 2C): biochemical pActivity 4.54
- AMPC: biochemical pActivity 5.05
- CHRM1 (cholinergic receptor muscarinic 1): antagonist; biochemical pActivity 8.13; cellular pActivity 8.2
- CHRM2 (cholinergic receptor muscarinic 2): antagonist; biochemical pActivity 7.78; cellular pActivity 8.2
- CHRM3 (cholinergic receptor muscarinic 3): antagonist; biochemical pActivity 8.39
- CHRM4 (cholinergic receptor muscarinic 4): antagonist
- CHRM5 (cholinergic receptor muscarinic 5): antagonist
- HRH1 (histamine receptor H1): biochemical pActivity 5.47
- HTR2C (5-hydroxytryptamine receptor 2C): biochemical pActivity 4.57

Compound: HYOSCYAMINE
